GO term: RNA polymerase I core factor complex
Species: Saccharomyces cerevisiae S288C
Database: Gene Ontology annotations
Description: A RNA polymerase I-specific transcription factor complex that is required for the transcription of rDNA by RNA polymerase I. In yeast the complex consists of Rrn6p, Rrn7p, and Rrn11p.
Identifier: GO:0070860
Parent terms: is a RNA polymerase I transcription regulator complex
Aspect: cellular component
Evidence codes: IBA biological aspect of ancestor; IDA direct assay; IEA electronic annotation; IPI physical interaction

Genes annotated directly (3):
- RRN7 (Rrn7p): part of, IDA PMID:21921198; IPI PMID:25132180; IDA PMID:7958901; IDA PMID:8702872; 3 more
- RRN11 (Rrn11p): part of, IPI PMID:25132180; IDA PMID:8702872; IDA PMID:8887672; IBA
- RRN6 (Rrn6p): part of, IPI PMID:25132180; IDA PMID:7958901; IDA PMID:8702872; IDA PMID:8887672; 2 more
